# epithelial cell-cell adhesion

Organism: Xenopus laevis
Source: Gene Ontology annotations
Aspect: biological process
Evidence codes: ISS sequence or structural similarity

The attachment of an epithelial cell to another epithelial cell via adhesion molecules.

Genes annotated directly (2):
- popdc1.L (popeye domain cAMP effector 1 L homeolog): acts upstream of or within, ISS
- popdc1.S (popeye domain cAMP effector 1 S homeolog): acts upstream of or within, ISS

Identifier: GO:0090136
Parent terms: is a cell-cell adhesion
